# dilated cardiomyopathy 1D

Organism: Homo sapiens
Source: GenCC gene-disease validity submissions

Genes (1):
- TNNT2 (troponin T2, cardiac type): definitive (autosomal dominant, Ambry Genetics); definitive (autosomal dominant, ClinGen) PMID:8088824 PMID:11106718; strong (autosomal dominant, Labcorp Genetics (formerly Invitae)) PMID:7981753 PMID:8205619

Identifier: MONDO:0011095
